Primary triglyceride deposit cardiomyovasculopathy
Homo sapiens, Orphanet rare diseases and associated genes

A rare inborn error of metabolism characterized by massive accumulation of triglycerides in the myocardium and coronary arteries, while plasma triglyceride levels are normal. Patients present in adulthood with signs and symptoms of coronary artery disease and severe heart failure. Concomitant skeletal myopathy is common. Vacuole formation in polymorphonuclear leukocytes is typically observed.

Identifier: ORPHA:565612
Parent terms: is a Triglyceride deposit cardiomyovasculopathy

Associated genes (1):
- PNPLA2 (patatin like domain 2, triacylglycerol lipase): disease-causing germline mutation(s), PMID:29539587 PMID:31186072
